protein localization to nuclear envelope
Mus musculus, Gene Ontology annotations

A process in which a protein is transported to, or maintained at, a location within a nuclear envelope.

Identifier: GO:0090435
Synonyms: protein localization in nuclear envelope
Parent terms: is a protein localization to nucleus
Child terms with annotated genes: protein localization to nuclear inner membrane (4); protein localization to nuclear pore (3)
Aspect: biological process
Evidence codes: IBA biological aspect of ancestor; IEA electronic annotation; IMP mutant phenotype; ISO sequence orthology

Genes annotated directly (8):
- Ints13 (integrator complex subunit 13): acts upstream of or within, ISO
- Lmna (lamin A): involved in, IBA
- Lmnb1 (lamin B1): involved in, IBA
- Lmnb2 (lamin B2): involved in, IBA
- Plk1 (polo like kinase 1): involved in, ISO
- Tmem201 (transmembrane protein 201): involved in, ISO
- Tor1aip1 (torsin A interacting protein 1): acts upstream of or within, IMP PMID:20457914
- Tor1aip2 (torsin A interacting protein 2): involved in, IEA; ISO

Further genes annotated to more specific terms (7):
Grm5, Nup155, Nup54, Nutf2, Osbpl8, Sumo1, Tmem147
